GO term: xenobiotic metabolic process
Species: Xenopus laevis
Database: Gene Ontology annotations
Description: The chemical reactions and pathways involving a xenobiotic compound, a compound foreign to the organism exposed to it. It may be synthesized by another organism (like ampicilin) or it can be a synthetic chemical.
Identifier: GO:0006805
Synonyms: xenobiotic metabolism
Parent terms: is a metabolic process; part of cellular response to xenobiotic stimulus
Aspect: biological process
Evidence codes: IEA electronic annotation

Genes annotated directly (3):
- ahr.L (aryl hydrocarbon receptor L homeolog): acts upstream of or within, IEA
- ahr.S (aryl hydrocarbon receptor S homeolog): acts upstream of or within, IEA
- ahrr.L (aryl-hydrocarbon receptor repressor L homeolog): acts upstream of or within, IEA
